Organism: Rattus norvegicus
Source: Gene Ontology annotations
Aspect: biological process
Evidence codes: IBA biological aspect of ancestor; IEA electronic annotation; ISO sequence orthology

Genes annotated directly (4):
- Clasp1 (cytoplasmic linker associated protein 1): involved in, ISO
- Clasp2 (cytoplasmic linker associated protein 2): involved in, IBA
- Kpnb1 (karyopherin subunit beta 1): involved in, ISO
- Nusap1 (nucleolar and spindle associated protein 1): acts upstream of or within, ISO | involved in, IEA

Further genes annotated to more specific terms (34):
Arhgef2, Bccip, Ccdc66, Cdk5rap2, Cenpa, Dctn1, Dynlt1, Enkd1, Fgf10, Gja1, Gpsm1, Gpsm2, Hdac3, Htt, Inppl1, Itgb1, Kat5, Mapre1, Mcph1, Misp, Ndc80, Nde1, Ndel1, Nsfl1c, Numa1,
Pafah1b1, Pax6, Pkhd1, Sapcd2, Spdl1, Spry1, Spry2, Ubxn2b, Zw10

GO term: establishment of mitotic spindle localization
The cell cycle process in which the directed movement of the mitotic spindle to a specific location in the cell occurs.
Identifier: GO:0040001
Synonyms: establishment of mitotic spindle localisation; mitotic spindle positioning; mitotic spindle positioning or orientation; spindle positioning involved in mitotic cell cycle
Parent terms: is a establishment of spindle localization; is a microtubule cytoskeleton organization involved in mitosis
Child terms with annotated genes: establishment of mitotic spindle orientation (34)
